Regulon: AT5G63260 binding targets (part 1 of 2)
Species: Arabidopsis thaliana
Database: Plant Cistrome DAP-seq (O'Malley et al. 2016)
Family: C3H
Product: Zinc finger C-x8-C-x5-C-x3-H type family protein
GEO sample: GSM1925260
Assay: DAP-seq on native, methylated leaf genomic DNA
Peaks: 14312
Target rule: peak summit from 1,000 bp upstream to 200 bp downstream of the gene start

Genes with a peak near their start (4692):
4CL1, 4CL8, A/N-InvD, AAC2, AAE11, AAE16, AAE17, AAE18, AAP3, AAP7, AARE, AATP1, ABA4, ABCA7, ABCB13, ABCB28, ABCB6, ABCC11, ABCC3, ABCC4, ABCC5, ABCD1, ABCG1, ABCG12, ABCG18,
ABCG23, ABCG42, ABCG43, ABCG6, ABCG9, ABCI14, ABCI16, ABCI7, ABF2, ABI1, ABIL2, ABO5, ACA1, ACA10, ACA2, ACA7, ACBP3, ACD2, ACD32.1, ACHT5, ACI1, ACL, ACL5, ACLA-3, ACR11,
ACR8, ACS, ACS11, ACS2, ACT11, ACT12, ACT8, ACT9, ACX5, ACYB-2, ADCL, ADF10, ADG1, ADNT1, ADR1-L2, ADS1, ADT2, AFB4, AFP2, AGAL2, AGC2-1, AGD6, AGD8, AGD9, AGL12,
AGL14, AGL15, AGL18, AGL24, AGL28, AGL33, AGL38, AGL56, AGL61, AGL62, AGL71, AGL85, AGO10, AGO3, AGO5, AGO7, AGP21, AGP27, AGP31, AGP9, AHL18, AHL22, AHP3, AIG2L, AILP1,
AIP2, AIRP2, AKINBETA1, ALB4, ALDH10A8, ALDH2B4, ALE1, ALE2, ALIS1, ALL1, alpha-ADR, AMT1;2, AMT2, AMY3, ANX2, AOC2, AP2, AP3, APC2, APC8, APG7, APG9, APK1A, APK2B, APK3,
APL4, APO1, APO4, APRL6, APS1, APS2, APS3, APY1, AR192, AR401, ARA-2, ARA4, ARABIDILLO-2, ARCK1, ARD1, AREB3, ARF1, ARF10, ARF2, ARF3, ARF4, ARF9, ARI15, ARI8, ARIA,
ARK2, ARK3, ARL2, ARO1, ARO4, ARP2, ARP4, ARP4A, ARP9, ARR15, AS1, ASD2, ASE1, ASHH1, ASN3, ASP1, AT-HSFA7B, AT1G01250, AT1G01305, AT1G01320, AT1G01390, AT1G01830, AT1G01840, AT1G02020, AT1G02040,
AT1G02070, AT1G02074, AT1G02150, AT1G02391, AT1G02470, AT1G02610, AT1G02620, AT1G03280, AT1G03365, AT1G03540, AT1G03560, AT1G03620, AT1G03720, AT1G03730, AT1G03890, AT1G04000, AT1G04030, AT1G04330, AT1G04430, AT1G04500, AT1G04501, AT1G04684, AT1G04890, AT1G04990, AT1G05060,
AT1G05080, AT1G05120, AT1G05140, AT1G05170, AT1G05290, AT1G05310, AT1G05320, AT1G05340, AT1G05520, AT1G05640, AT1G05650, AT1G05675, AT1G05740, AT1G05805, AT1G05835, AT1G06020, AT1G06137, AT1G06149, AT1G06210, AT1G06440, AT1G06450, AT1G06475, AT1G06500, AT1G06690, AT1G06810,
AT1G06840, AT1G06890, AT1G06900, AT1G07120, AT1G07160, AT1G07170, AT1G07200, AT1G07210, AT1G07280, AT1G07300, AT1G07473, AT1G07476, AT1G07520, AT1G07580, AT1G07650, AT1G07680, AT1G07690, AT1G07700, AT1G07710, AT1G07850, AT1G07870, AT1G08050, AT1G08125, AT1G08165, AT1G08315,
AT1G08670, AT1G08710, AT1G08890, AT1G08940, AT1G09040, AT1G09320, AT1G09410, AT1G09470, AT1G09480, AT1G09500, AT1G09575, AT1G09710, AT1G09812, AT1G09880, AT1G10020, AT1G10040, AT1G10050, AT1G10095, AT1G10120, AT1G10350, AT1G10610, AT1G10717, AT1G10720, AT1G10750, AT1G10800,
AT1G10810, AT1G10980, AT1G11030, AT1G11112, AT1G11120, AT1G11145, AT1G11160, AT1G11170, AT1G11185, AT1G11220, AT1G11370, AT1G11380, AT1G11470, AT1G11660, AT1G11710, AT1G11820, AT1G11960, AT1G11970, AT1G12000, AT1G12380, AT1G12423, AT1G12440, AT1G12760, AT1G12800, AT1G12805,
AT1G12810, AT1G13000, AT1G13010, AT1G13030, AT1G13040, AT1G13230, AT1G13380, AT1G13480, AT1G13485, AT1G13570, AT1G13605, AT1G13607, AT1G13670, AT1G13920, AT1G14040, AT1G14330, AT1G14340, AT1G14518, AT1G14630, AT1G14686, AT1G14710, AT1G14770, AT1G14910, AT1G15002, AT1G15010,
AT1G15180, AT1G15240, AT1G15330, AT1G15370, AT1G15420, AT1G15430, AT1G15450, AT1G15670, AT1G15757, AT1G15760, AT1G15885, AT1G16022, AT1G16170, AT1G16210, AT1G16220, AT1G16310, AT1G16430, AT1G16515, AT1G16520, AT1G16635, AT1G16650, AT1G16670, AT1G16870, AT1G16905, AT1G16930,
AT1G16950, AT1G17340, AT1G17500, AT1G17570, AT1G17930, AT1G17960, AT1G18210, AT1G18290, AT1G18415, AT1G18430, AT1G18440, AT1G18460, AT1G18530, AT1G18720, AT1G18740, AT1G18770, AT1G18773, AT1G18810, AT1G18871, AT1G19000, AT1G19010, AT1G19160, AT1G19170, AT1G19320, AT1G19370,
AT1G19430, AT1G19540, AT1G19600, AT1G19930, AT1G20120, AT1G20135, AT1G20210, AT1G20360, AT1G20380, AT1G20530, AT1G20550, AT1G20680, AT1G20690, AT1G20735, AT1G20750, AT1G20760, AT1G20800, AT1G20810, AT1G20823, AT1G20870, AT1G21090, AT1G21140, AT1G21326, AT1G21327, AT1G21475,
AT1G21520, AT1G21528, AT1G21530, AT1G21740, AT1G21800, AT1G21835, AT1G21960, AT1G22010, AT1G22060, AT1G22160, AT1G22440, AT1G22600, AT1G22610, AT1G22660, AT1G22810, AT1G22830, AT1G22882, AT1G22980, AT1G23070, AT1G23149, AT1G23150, AT1G23180, AT1G23230, AT1G23340, AT1G23440,
AT1G23700, AT1G23880, AT1G23910, AT1G24000, AT1G24095, AT1G24130, AT1G24256, AT1G24320, AT1G24330, AT1G24388, AT1G24420, AT1G24577, AT1G25230, AT1G25320, AT1G25400, AT1G25500, AT1G25570, AT1G26180, AT1G26190, AT1G26235, AT1G26450, AT1G26540, AT1G26680, AT1G26790, AT1G26798,
AT1G26930, AT1G27135, AT1G27170, AT1G27190, AT1G27200, AT1G27250, AT1G27260, AT1G27290, AT1G27330, AT1G27385, AT1G27670, AT1G27690, AT1G27752, AT1G27900, AT1G28007, AT1G28040, AT1G28060, AT1G28080, AT1G28090, AT1G28190, AT1G28260, AT1G28305, AT1G28306, AT1G28375, AT1G28395,
AT1G28400, AT1G28500, AT1G28570, AT1G28580, AT1G29120, AT1G29160, AT1G29195, AT1G29240, AT1G29290, AT1G29310, AT1G29520, AT1G29530, AT1G29540, AT1G29560, AT1G29640, AT1G29670, AT1G29730, AT1G29850, AT1G29950, AT1G29951, AT1G29952, AT1G29965, AT1G30016, AT1G30050, AT1G30250,
AT1G30600, AT1G30780, AT1G30820, AT1G30870, AT1G31250, AT1G31310, AT1G31430, AT1G31440, AT1G31720, AT1G31760, AT1G31910, AT1G31935, AT1G31940, AT1G32090, AT1G32470, AT1G32670, AT1G32928, AT1G32930, AT1G33110, AT1G33340, AT1G33475, AT1G33680, AT1G33710, AT1G33760, AT1G33830,
AT1G33900, AT1G33950, AT1G34030, AT1G34040, AT1G34320, AT1G34470, AT1G34480, AT1G34560, AT1G34640, AT1G35350, AT1G36050, AT1G36070, AT1G36095, AT1G36100, AT1G36920, AT1G36925, AT1G36942, AT1G36970, AT1G43624, AT1G43910, AT1G44020, AT1G44120, AT1G44542, AT1G44674, AT1G44760,
AT1G44890, AT1G45010, AT1G45170, AT1G45180, AT1G45332, AT1G45403, AT1G47278, AT1G47370, AT1G47395, AT1G47497, AT1G47670, AT1G47680, AT1G47765, AT1G47780, AT1G48070, AT1G48080, AT1G48170, AT1G48200, AT1G48210, AT1G48220, AT1G48530, AT1G48540, AT1G48670, AT1G48840, AT1G49170,
AT1G49200, AT1G49230, AT1G49310, AT1G49490, AT1G49580, AT1G49840, AT1G50020, AT1G50100, AT1G50110, AT1G50180, AT1G50325, AT1G50470, AT1G50570, AT1G50730, AT1G50820, AT1G50830, AT1G51130, AT1G51300, AT1G51340, AT1G51355, AT1G51380, AT1G51520, AT1G51530, AT1G51538, AT1G51610,
AT1G51645, AT1G51730, AT1G51805, AT1G51970, AT1G52130, AT1G52300, AT1G52315, AT1G52320, AT1G52440, AT1G52460, AT1G52565, AT1G52750, AT1G52820, AT1G53010, AT1G53030, AT1G53035, AT1G53039, AT1G53040, AT1G53120, AT1G53163, AT1G53180, AT1G53430, AT1G53625, AT1G53633, AT1G53705,
AT1G53780, AT1G53785, AT1G53980, AT1G54020, AT1G54310, AT1G54460, AT1G54820, AT1G54890, AT1G54980, AT1G55200, AT1G55210, AT1G55265, AT1G55270, AT1G55360, AT1G55380, AT1G55390, AT1G55440, AT1G55475, AT1G55525, AT1G55590, AT1G55615, AT1G55660, AT1G55800, AT1G55840, AT1G56230,
AT1G56385, AT1G56400, AT1G56418, AT1G56555, AT1G56620, AT1G56660, AT1G57610, AT1G57850, AT1G57906, AT1G58037, AT1G58060, AT1G58070, AT1G58090, AT1G58110, AT1G58242, AT1G58410, AT1G58420, AT1G58590, AT1G58602, AT1G59453, AT1G59780, AT1G59790, AT1G60060, AT1G60230, AT1G60783,
AT1G60820, AT1G60900, AT1G61090, AT1G61095, AT1G61105, AT1G61165, AT1G61240, AT1G61350, AT1G61370, AT1G61500, AT1G61600, AT1G61730, AT1G61920, AT1G62030, AT1G62045, AT1G62085, AT1G62170, AT1G62220, AT1G62250, AT1G62270, AT1G62310, AT1G62350, AT1G62420, AT1G62500, AT1G62880,
AT1G63110, AT1G63230, AT1G63300, AT1G63410, AT1G63510, AT1G63520, AT1G63570, AT1G63580, AT1G63720, AT1G63730, AT1G63820, AT1G63830, AT1G63855, AT1G63960, AT1G64050, AT1G64140, AT1G64142, AT1G64180, AT1G64195, AT1G64235, AT1G64290, AT1G64310, AT1G64355, AT1G64610, AT1G64618,
AT1G64700, AT1G64760, AT1G64920, AT1G65032, AT1G65160, AT1G65210, AT1G65342, AT1G65481, AT1G65483, AT1G65690, AT1G65780, AT1G65810, AT1G65830, AT1G66020, AT1G66070, AT1G66173, AT1G66235, AT1G66420, AT1G66460, AT1G66480, AT1G66490, AT1G66860, AT1G67000, AT1G67105, AT1G67238,
AT1G67310, AT1G67325, AT1G67330, AT1G67350, AT1G67360, AT1G67590, AT1G67623, AT1G67720, AT1G67800, AT1G68070, AT1G68140, AT1G68330, AT1G68380, AT1G68430, AT1G68470, AT1G68500, AT1G68568, AT1G68585, AT1G68730, AT1G68820, AT1G68907, AT1G68935, AT1G68940, AT1G68945, AT1G68970,
AT1G68980, AT1G69030, AT1G69250, AT1G69290, AT1G69420, AT1G69485, AT1G69570, AT1G69572, AT1G69580, AT1G69610, AT1G69660, AT1G69790, AT1G69825, AT1G69890, AT1G69910, AT1G69990, AT1G70030, AT1G70130, AT1G70150, AT1G70270, AT1G70380, AT1G70390, AT1G70470, AT1G70630, AT1G70870,
AT1G70944, AT1G70960, AT1G70970, AT1G70990, AT1G71110, AT1G71420, AT1G71430, AT1G71680, AT1G71695, AT1G71700, AT1G71828, AT1G71866, AT1G71870, AT1G72010, AT1G72110, AT1G72120, AT1G72220, AT1G72416, AT1G72490, AT1G72570, AT1G72600, AT1G72720, AT1G72790, AT1G72960, AT1G73066,
AT1G73350, AT1G73380, AT1G73390, AT1G73440, AT1G73510, AT1G73610, AT1G73650, AT1G73660, AT1G73875, AT1G73890, AT1G73900, AT1G74010, AT1G74545, AT1G74630, AT1G74790, AT1G75050, AT1G75060, AT1G75070, AT1G75260, AT1G75295, AT1G75388, AT1G75717, AT1G75760, AT1G75800, AT1G75810,
AT1G75891, AT1G76070, AT1G76110, AT1G76140, AT1G76190, AT1G76250, AT1G76270, AT1G76380, AT1G76620, AT1G76660, AT1G76800, AT1G76965, AT1G76994, AT1G77020, AT1G77040, AT1G77060, AT1G77160, AT1G77290, AT1G77400, AT1G77405, AT1G77480, AT1G77500, AT1G77560, AT1G77655, AT1G77680,
AT1G77700, AT1G77750, AT1G77885, AT1G77890, AT1G77940, AT1G78110, AT1G78500, AT1G78520, AT1G78810, AT1G78820, AT1G78860, AT1G78865, AT1G78880, AT1G78882, AT1G78890, AT1G79160, AT1G79170, AT1G79470, AT1G79480, AT1G79520, AT1G79970, AT1G80000, AT1G80120, AT1G80133, AT1G80140,
AT1G80220, AT1G80245, AT1G80360, AT1G80450, AT1G80510, AT1G80520, AT1G80580, AT1G80620, AT1G80630, AT1G80640, AT1G80690, AT1G80700, AT1G80810, AT1G80831, AT1G80870, AT2G01023, AT2G01210, AT2G01220, AT2G01275, AT2G01370, AT2G01410, AT2G01422, AT2G01580, AT2G01710, AT2G01780,
AT2G01820, AT2G01900, AT2G01913, AT2G01990, AT2G02400, AT2G02520, AT2G02700, AT2G02730, AT2G02880, AT2G02890, AT2G02900, AT2G03230, AT2G03250, AT2G03420, AT2G03630, AT2G03740, AT2G03770, AT2G03780, AT2G03810, AT2G03933, AT2G04045, AT2G04050, AT2G04070, AT2G04305, AT2G04675,
AT2G04750, AT2G05050, AT2G05060, AT2G05270, AT2G05294, AT2G05420, AT2G05500, AT2G05510, AT2G05540, AT2G05580, AT2G05720, AT2G05760, AT2G06020, AT2G06420, AT2G06562, AT2G07687, AT2G10020, AT2G10537, AT2G10940, AT2G10975, AT2G11462, AT2G11623, AT2G11626, AT2G12461, AT2G13295,
AT2G13720, AT2G13900, AT2G14160, AT2G14270, AT2G14690, AT2G14692, AT2G14810, AT2G14830, AT2G14900, AT2G15170, AT2G15240, AT2G15320, AT2G15440, AT2G15590, AT2G15730, AT2G15760, AT2G15830, AT2G16019, AT2G16020, AT2G16200, AT2G16230, AT2G16240, AT2G16245, AT2G16592, AT2G16668,
AT2G16980, AT2G17036, AT2G17110, AT2G17540, AT2G17723, AT2G17760, AT2G17880, AT2G18070, AT2G18140, AT2G18162, AT2G18180, AT2G18400, AT2G18530, AT2G18570, AT2G18590, AT2G18670, AT2G18750, AT2G18770, AT2G18780, AT2G18876, AT2G18910, AT2G18920, AT2G18930, AT2G18969, AT2G19010,
AT2G19210, AT2G19350, AT2G19360, AT2G19420, AT2G19440, AT2G19540, AT2G19572, AT2G19650, AT2G19660, AT2G19700, AT2G19710, AT2G19850, AT2G20030, AT2G20060, AT2G20100, AT2G20320, AT2G20613, AT2G20721, AT2G20722, AT2G20723, AT2G20835, AT2G21080, AT2G21100, AT2G21130, AT2G21210,
AT2G21220, AT2G21340, AT2G21640, AT2G21670, AT2G21680, AT2G22160, AT2G22345, AT2G22482, AT2G22660, AT2G22730, AT2G22900, AT2G22941, AT2G23070, AT2G23160, AT2G23321, AT2G23440, AT2G23450, AT2G23672, AT2G23680, AT2G23700, AT2G23780, AT2G23790, AT2G23890, AT2G24140, AT2G24230,
AT2G24250, AT2G24310, AT2G24330, AT2G24440, AT2G24470, AT2G24480, AT2G24545, AT2G24700, AT2G24755, AT2G24880, AT2G25070, AT2G25130, AT2G25220, AT2G25250, AT2G25312, AT2G25430, AT2G25460, AT2G25570, AT2G25590, AT2G25650, AT2G25690, AT2G25790, AT2G25950, AT2G25970, AT2G26050,
AT2G26190, AT2G26267, AT2G26270, AT2G26380, AT2G26390, AT2G26440, AT2G26511, AT2G26695, AT2G26860, AT2G27090, AT2G27130, AT2G27140, AT2G27228, AT2G27280, AT2G27402, AT2G27500, AT2G27505, AT2G27520, AT2G27680, AT2G27700, AT2G27710, AT2G28085, AT2G28120, AT2G28140, AT2G28270,
AT2G28310, AT2G28320, AT2G28410, AT2G28480, AT2G28540, AT2G28570, AT2G28580, AT2G28590, AT2G28660, AT2G28810, AT2G28870, AT2G29260, AT2G29770, AT2G29790, AT2G29810, AT2G29995, AT2G30020, AT2G30050, AT2G30090, AT2G30220, AT2G30320, AT2G30350, AT2G30362, AT2G30450, AT2G30460,
AT2G30540, AT2G30620, AT2G30650, AT2G30700, AT2G30760, AT2G30933, AT2G30940, AT2G30960, AT2G31110, AT2G31335, AT2G31345, AT2G31390, AT2G31800, AT2G31810, AT2G31820, AT2G31940, AT2G32000, AT2G32110, AT2G32150, AT2G32190, AT2G32210, AT2G32240, AT2G32275, AT2G32280, AT2G32310,
AT2G32487, AT2G32760, AT2G32785, AT2G32820, AT2G32970, AT2G33090, AT2G33170, AT2G33400, AT2G33435, AT2G33720, AT2G34080, AT2G34140, AT2G34150, AT2G34186, AT2G34190, AT2G34200, AT2G34240, AT2G34280, AT2G34300, AT2G34340, AT2G34350, AT2G34380, AT2G34400, AT2G34540, AT2G34585,
AT2G34655, AT2G34670, AT2G34810, AT2G34890, AT2G34950, AT2G35120, AT2G35170, AT2G35250, AT2G35260, AT2G35360, AT2G35540, AT2G35680, AT2G35733, AT2G35736, AT2G35810, AT2G35820, AT2G35880, AT2G36140, AT2G36150, AT2G36160, AT2G36340, AT2G36410, AT2G36500, AT2G36520, AT2G36570,
AT2G36571, AT2G36580, AT2G36632, AT2G36650, AT2G36710, AT2G36780, AT2G36792, AT2G36950, AT2G36970, AT2G37030, AT2G37100, AT2G37110, AT2G37220, AT2G37420, AT2G37520, AT2G37530, AT2G37600, AT2G37650, AT2G37780, AT2G37910, AT2G37930, AT2G38090, AT2G38150, AT2G38240, AT2G38370,
AT2G38510, AT2G38600, AT2G38610, AT2G38900, AT2G38920, AT2G38970, AT2G38995, AT2G39280, AT2G39300, AT2G39320, AT2G39410, AT2G39430, AT2G39710, AT2G39790, AT2G39795, AT2G39850, AT2G39851, AT2G39860, AT2G39910, AT2G39980, AT2G40081, AT2G40110, AT2G40116, AT2G40120, AT2G40230,
AT2G40233, AT2G40290, AT2G40360, AT2G40390, AT2G40400, AT2G40430, AT2G40480, AT2G40500, AT2G40710, AT2G40711, AT2G40815, AT2G40910, AT2G41060, AT2G41080, AT2G41250, AT2G41330, AT2G41390, AT2G41550, AT2G41640, AT2G41800, AT2G41835, AT2G41905, AT2G41950, AT2G41980, AT2G42005,
AT2G42030, AT2G42040, AT2G42080, AT2G42100, AT2G42140, AT2G42320, AT2G42360, AT2G42560, AT2G42690, AT2G42700, AT2G42970, AT2G42975, AT2G43120, AT2G43160, AT2G43340, AT2G43440, AT2G43445, AT2G43730, AT2G43795, AT2G43945, AT2G43990, AT2G44000, AT2G44010, AT2G44130, AT2G44210,
AT2G44360, AT2G44430, AT2G44600, AT2G44670, AT2G44760, AT2G44870, AT2G45100, AT2G45300, AT2G45340, AT2G45460, AT2G45540, AT2G45590, AT2G45750, AT2G46100, AT2G46200, AT2G46220, AT2G46230, AT2G46250, AT2G46380, AT2G46455, AT2G46460, AT2G46567, AT2G46630, AT2G46890, AT2G46900,
AT2G46910, AT2G47120, AT2G47250, AT2G47390, AT2G47570, AT2G47790, AT2G47960, AT2G48020, AT2G48060, AT3G01060, AT3G01202, AT3G01310, AT3G01325, AT3G01450, AT3G01690, AT3G01710, AT3G01720, AT3G01730, AT3G01750, AT3G01870, AT3G01940, AT3G01950, AT3G01960, AT3G02070, AT3G02120,
AT3G02220, AT3G02290, AT3G02300, AT3G02400, AT3G02490, AT3G02500, AT3G02770, AT3G02910, AT3G03000, AT3G03240, AT3G03270, AT3G03350, AT3G03550, AT3G03700, AT3G03730, AT3G03770, AT3G03828, AT3G03880, AT3G04000, AT3G04050, AT3G04130, AT3G04545, AT3G04550, AT3G04590, AT3G04600,
AT3G04732, AT3G04855, AT3G04960, AT3G05230, AT3G05250, AT3G05327, AT3G05540, AT3G05545, AT3G05600, AT3G05725, AT3G06070, AT3G06142, AT3G06145, AT3G06340, AT3G06390, AT3G06435, AT3G06590, AT3G06670, AT3G06770, AT3G06778, AT3G07180, AT3G07290, AT3G07320, AT3G07500, AT3G07540,
AT3G07568, AT3G07570, AT3G07620, AT3G07690, AT3G07710, AT3G07720, AT3G07810, AT3G07930, AT3G08030, AT3G08610, AT3G08620, AT3G08650, AT3G08762, AT3G08943, AT3G08947, AT3G09010, AT3G09040, AT3G09050, AT3G09085, AT3G09160, AT3G09162, AT3G09310, AT3G09340, AT3G09380, AT3G09440,
AT3G09505, AT3G09800, AT3G09970, AT3G10015, AT3G10130, AT3G10330, AT3G10526, AT3G10760, AT3G10880, AT3G10915, AT3G10930, AT3G10990, AT3G11000, AT3G11180, AT3G11230, AT3G11405, AT3G11420, AT3G11773, AT3G11860, AT3G11930, AT3G12100, AT3G12430, AT3G12730, AT3G12760, AT3G12835,
AT3G12870, AT3G12880, AT3G12900, AT3G12915, AT3G12950, AT3G13000, AT3G13180, AT3G13227, AT3G13277, AT3G13310, AT3G13480, AT3G13525, AT3G13594, AT3G13630, AT3G13770, AT3G13800, AT3G13930, AT3G13990, AT3G14170, AT3G14172, AT3G14260, AT3G14410, AT3G14430, AT3G14595, AT3G14730,
AT3G14780, AT3G14840, AT3G14860, AT3G15260, AT3G15300, AT3G15351, AT3G15356, AT3G15357, AT3G15420, AT3G15430, AT3G15480, AT3G15490, AT3G15670, AT3G15690, AT3G15870, AT3G15970, AT3G16010, AT3G16020, AT3G16180, AT3G16230, AT3G16280, AT3G16330, AT3G16660, AT3G16712, AT3G16800,
AT3G16820, AT3G16880, AT3G16940, AT3G16970, AT3G17080, AT3G17120, AT3G17155, AT3G17190, AT3G17250, AT3G17270, AT3G17370, AT3G17380, AT3G17400, AT3G17410, AT3G17550, AT3G17560, AT3G17580, AT3G17740, AT3G17750, AT3G17800, AT3G17890, AT3G17920, AT3G17940, AT3G17950, AT3G18020,
AT3G18180, AT3G18420, AT3G18450, AT3G18470, AT3G18500, AT3G18640, AT3G18700, AT3G18773, AT3G18900, AT3G18940, AT3G19030, AT3G19035, AT3G19085, AT3G19100, AT3G19540, AT3G19790, AT3G19800, AT3G20155, AT3G20390, AT3G20490, AT3G20557, AT3G20730, AT3G20898, AT3G20920, AT3G20930,
AT3G21080, AT3G21140, AT3G21340, AT3G21360, AT3G21410, AT3G21610, AT3G21620, AT3G21680, AT3G22022, AT3G22100, AT3G22104, AT3G22142, AT3G22270, AT3G22510, AT3G22520, AT3G22580, AT3G22600, AT3G22620, AT3G22720, AT3G22723, AT3G23170, AT3G23190, AT3G23200, AT3G23420, AT3G23680,
AT3G23685, AT3G23930, AT3G23955, AT3G23960, AT3G24110, AT3G24230, AT3G24420, AT3G24510, AT3G24518, AT3G24535, AT3G24600, AT3G24610, AT3G24700, AT3G25014, AT3G25030, AT3G25120, AT3G25130, AT3G25190, AT3G25200, AT3G25233, AT3G25240, AT3G25597, AT3G25610, AT3G25660, AT3G25727,
AT3G26080, AT3G26450, AT3G26511, AT3G26560, AT3G26561, AT3G26747, AT3G26750, AT3G26760, AT3G26770, AT3G26782, AT3G26860, AT3G27027, AT3G27040, AT3G27150, AT3G27230, AT3G27320, AT3G27325, AT3G27400, AT3G27416, AT3G27420, AT3G27700, AT3G27809, AT3G27835, AT3G27884, AT3G28155,
AT3G28216, AT3G28220, AT3G28310, AT3G28330, AT3G28530, AT3G28540, AT3G28580, AT3G28600, AT3G28610, AT3G28620, AT3G28690, AT3G28958, AT3G29010, AT3G29075, AT3G29255, AT3G29431, AT3G29633, AT3G29797, AT3G29830, AT3G30220, AT3G30230, AT3G30280, AT3G30345, AT3G30391, AT3G32160,
AT3G33528, AT3G33530, AT3G41761, AT3G42780, AT3G43150, AT3G43250, AT3G43402, AT3G43490, AT3G43610, AT3G43833, AT3G43900, AT3G43960, AT3G44090, AT3G44091, AT3G44140, AT3G44171, AT3G44180, AT3G44220, AT3G44440, AT3G44760, AT3G44800, AT3G44820, AT3G44830, AT3G44955, AT3G44960,
AT3G45160, AT3G45230, AT3G45248, AT3G45285, AT3G45390, AT3G45400, AT3G45630, AT3G45851, AT3G45965, AT3G46240, AT3G46270, AT3G46300, AT3G46420, AT3G46690, AT3G46720, AT3G46875, AT3G46880, AT3G47030, AT3G47120, AT3G47130, AT3G47150, AT3G47200, AT3G47380, AT3G47400, AT3G47560,
AT3G47570, AT3G47800, AT3G47910, AT3G48060, AT3G48180, AT3G48230, AT3G48390, AT3G48420, AT3G48440, AT3G48480, AT3G48510, AT3G48550, AT3G48840, AT3G48980, AT3G49060, AT3G49115, AT3G49140, AT3G49142, AT3G49150, AT3G49307, AT3G49650, AT3G49725, AT3G49820, AT3G49930, AT3G49950,
AT3G50020, AT3G50050, AT3G50120, AT3G50200, AT3G50350, AT3G50420, AT3G50430, AT3G50505, AT3G50550, AT3G50620, AT3G50650, AT3G50695, AT3G50780, AT3G50790, AT3G50800, AT3G50808, AT3G51075, AT3G51150, AT3G51290, AT3G51340, AT3G51620, AT3G51710, AT3G51720, AT3G51870, AT3G52230,
AT3G52260, AT3G52360, AT3G52480, AT3G52520, AT3G52550, AT3G52561, AT3G52610, AT3G52748, AT3G52900, AT3G53010, AT3G53065, AT3G53070, AT3G53190, AT3G53235, AT3G53560, AT3G53690, AT3G53820, AT3G53930, AT3G53950, AT3G54080, AT3G54120, AT3G54210, AT3G54270, AT3G54290, AT3G54390,
AT3G54410, AT3G54500, AT3G54510, AT3G54550, AT3G54570, AT3G54625, AT3G54680, AT3G54760, AT3G54780, AT3G55080, AT3G55240, AT3G55430, AT3G55640, AT3G55720, AT3G55890, AT3G55930, AT3G55940, AT3G56230, AT3G56430, AT3G56520, AT3G56580, AT3G56760, AT3G56810, AT3G56820, AT3G57072,
AT3G57120, AT3G57157, AT3G57160, AT3G57250, AT3G57370, AT3G57380, AT3G57400, AT3G57450, AT3G57470, AT3G57640, AT3G57710, AT3G57720, AT3G57830, AT3G57990, AT3G58080, AT3G58210, AT3G58290, AT3G58310, AT3G58370, AT3G58420, AT3G58600, AT3G58720, AT3G58730, AT3G58760, AT3G58770,
AT3G58800, AT3G58877, AT3G58880, AT3G58890, AT3G59020, AT3G59150, AT3G59210, AT3G59340, AT3G59350, AT3G59440, AT3G59460, AT3G59580, AT3G59610, AT3G59620, AT3G59660, AT3G59670, AT3G59740, AT3G59750, AT3G59850, AT3G59926, AT3G60310, AT3G60320, AT3G60450, AT3G60590, AT3G60670,
AT3G60700, AT3G61010, AT3G61080, AT3G61390, AT3G61490, AT3G61610, AT3G61790, AT3G61820, AT3G61825, AT3G61898, AT3G61920, AT3G61950, AT3G62010, AT3G62040, AT3G62050, AT3G62080, AT3G62097, AT3G62270, AT3G62400, AT3G62422, AT3G62460, AT3G62820, AT3G62930, AT3G62960, AT3G62970,
AT3G63050, AT3G63070, AT3G63240, AT3G63340, AT3G63380, AT3G63450, AT3G66652, AT4G00130, AT4G00270, AT4G00305, AT4G00320, AT4G00560, AT4G00890, AT4G00893, AT4G00895, AT4G00910, AT4G00985, AT4G01020, AT4G01130, AT4G01290, AT4G01400, AT4G01410, AT4G01455, AT4G01593, AT4G01600,
AT4G01671, AT4G01860, AT4G01865, AT4G01895, AT4G01960, AT4G02030, AT4G02100, AT4G02170, AT4G02200, AT4G02410, AT4G02425, AT4G02480, AT4G02540, AT4G02620, AT4G02630, AT4G02660, AT4G02800, AT4G02910, AT4G03115, AT4G03120, AT4G03230, AT4G03635, AT4G03827, AT4G04180, AT4G04200,
AT4G04315, AT4G04320, AT4G04460, AT4G04601, AT4G04614, AT4G04630, AT4G04650, AT4G04670, AT4G04953, AT4G04972, AT4G04985, AT4G05018, AT4G05060, AT4G05220, AT4G05260, AT4G05497, AT4G05540, AT4G06490, AT4G06583, AT4G06688, AT4G07786, AT4G08035, AT4G08039, AT4G08160, AT4G08170,
AT4G08176, AT4G08260, AT4G08460, AT4G08990, AT4G09040, AT4G09130, AT4G09150, AT4G09160, AT4G09360, AT4G09500, AT4G09640, AT4G09660, AT4G09880, AT4G09950, AT4G09965, AT4G09970, AT4G10000, AT4G10260, AT4G10265, AT4G10390, AT4G10480, AT4G10520, AT4G10550, AT4G10613, AT4G10630,
AT4G10730, AT4G10890, AT4G11170, AT4G11211, AT4G11270, AT4G11320, AT4G11440, AT4G11550, AT4G11670, AT4G11910, AT4G11950, AT4G12060, AT4G12100, AT4G12115, AT4G12580, AT4G12840, AT4G12850, AT4G13360, AT4G13450, AT4G13550, AT4G13580, AT4G13590, AT4G13990, AT4G14020, AT4G14090,
AT4G14096, AT4G14165, AT4G14250, AT4G14301, AT4G14320, AT4G14342, AT4G14380, AT4G14385, AT4G14390, AT4G14403, AT4G14490, AT4G14500, AT4G14740, AT4G14820, AT4G15242, AT4G15260, AT4G15640, AT4G15650, AT4G15660, AT4G15670, AT4G15690, AT4G15700, AT4G15830, AT4G15840, AT4G16030,
AT4G16050, AT4G16140, AT4G16447, AT4G16451, AT4G16695, AT4G16807, AT4G17250, AT4G17360, AT4G17370, AT4G17565, AT4G17660, AT4G17760, AT4G17810, AT4G17940, AT4G17960, AT4G17998, AT4G18000, AT4G18205, AT4G18220, AT4G18282, AT4G18340, AT4G18425, AT4G18465, AT4G18520, AT4G18630
